cel-miR-2213
Caenorhabditis elegans, TargetScan Worm 6.2

Method: predicted from conserved seed matches in 3' UTRs; 8mer sites are usually the strongest, then 7mer-m8 and 7mer-A1

Predicted targets with a conserved site (19):
taco-1, F08C6.5, tpra-1, mnk-1, hsp-43, txt-13, F32A5.4, ptr-4, pde-4, unc-76, cnb-1, ced-2, cgh-1, T09B4.5, cya-1, T26C5.3, chat-1, mcp-1, ceh-14
